Organism: Rattus norvegicus
Source: Gene Ontology annotations
Aspect: molecular function
Evidence codes: IBA biological aspect of ancestor; IEA electronic annotation; ISO sequence orthology

Genes annotated directly (1):
- Tkfc (triokinase and FMN cyclase): enables, IEA; IBA; ISO

GO term: glycerone kinase activity
Catalysis of the reaction: ATP + glycerone = ADP + glycerone phosphate + 2 H+.
Identifier: GO:0004371
Parent terms: is a kinase activity; is a phosphotransferase activity, alcohol group as acceptor
